Gene set: PMC9710780-pone.0278155.s001.xlsx-Up-reg DEG-In-PV Basket
Species: Homo sapiens
Database: Enrichr library Rummagene signatures
Study: PMC9710780
Set type: gene sets mined from supplementary tables of open-access papers
Resource: https://rummagene.com/

Labelled up (103):
ADGRL2, ADGRL3, ANK3, ARHGEF12, BNIP3L, CADM1, CADM2, CAMK2D, CCDC85A, CDH18, CDK14, CEP126, CERS6, CHN1, CHSY3, CLU, CNKSR2, CNTN1, CNTN4, CNTN5, CSMD3, CTNNA2, DLG1, DLG2, DYNC2H1,
EDIL3, EPHA6, EPHA7, FGF14, GAB1, GABRB1, GALNT13, GPC5, GPM6A, GRIA2, GRIK2, GRIN1, HECW1, HGF, HIBCH, INO80D, ITPR1, KCND2, KCNH7, LDB2, LRBA, LRFN5, LRRC4C, LRRC7, LSAMP,
LUZP2, MACROD2, MAP3K5, MAPRE2, MARCHF1, MEPE, MLLT3, MRPS6, MT-ND5, NBEA, NDST4, NKAIN2, NRG3, NRXN3, OLFM3, PALLD, PCDH7, PDE4D, PKP4, PLCB1, PLCE1, PLEKHA5, PPP3CA, PPP4R4, PRKD1,
PRKG1, PTPRD, RALYL, RAPGEF2, RFX3, RHOBTB3, RPS6KA5, RYR2, SEM1, SERPINI1, SESN3, SFMBT2, SHPRH, SLC24A2, SLC8A1, SLIT2, SOX6, SPOCK3, SYN3, SYT1, TCF12, TCF4, TRPC4, UMAD1, UPP2,
ZMYND8, ZNF385B, ZNF638
